macrophage migration inhibitory factor signaling pathway
Bos taurus, Gene Ontology annotations

The series of molecular signals initiated by macrophage migration inhibitory factor binding to its receptor on the surface of a target cell, and ending with the regulation of a downstream cellular process, e.g. transcription.

Identifier: GO:0035691
Synonyms: macrophage migration inhibitory factor signalling pathway; MIF signaling pathway
Parent terms: is a cytokine-mediated signaling pathway
Aspect: biological process
Evidence codes: IEA electronic annotation

Genes annotated directly (1):
- CD74 (CD74 molecule): involved in, IEA
